16103065-Table2
Homo sapiens, Harmonizome dataset GeneSigDB Published Gene Signatures

Study: PMID:16103065
Link: http://genesigdb.org/genesigdb/signaturedetail.jsp?signatureId=16103065-Table2
Set type: PubMedID
Association: gene-PubMedID associations by PubMedID of publication reporting gene signature
Measurement: association by data aggregation

Genes (38):
ADCY3, ALDH1B1, ANGPT1, AR, BST1, C11orf65, CCL21, CCL8, CD53, CSTA, DDX46, DTX1, EAF1, EEF2, FKBP5, FUBP1, GSR, GZMA, LMO1, LYAR, MTAP, MTDH, NOTCH1, OLIG3, PARVG,
PGD, PHGDH, PPM1G, PTCRA, RALGDS, RAPGEF2, SAA3P, SLC38A1, STIP1, TAGLN2, TARS1, TFRC, VWA7
